Organism: Homo sapiens
Source: miEAA, NPInter mature

microRNAs (28):
- hsa-miR-106a-3p
- hsa-miR-106b-3p
- hsa-miR-130a-3p
- hsa-miR-130b-3p
- hsa-miR-18a-3p
- hsa-miR-18b-5p
- hsa-miR-19b-1-5p
- hsa-miR-20b-3p
- hsa-miR-301a-3p
- hsa-miR-301b-3p
- hsa-miR-302a-3p
- hsa-miR-302b-3p
- hsa-miR-302d-3p
- hsa-miR-302e
- hsa-miR-3666
- hsa-miR-372-3p
- hsa-miR-373-3p
- hsa-miR-4295
- hsa-miR-454-3p
- hsa-miR-519d-3p
- hsa-miR-520a-5p
- hsa-miR-520b-3p
- hsa-miR-520c-3p
- hsa-miR-520d-5p
- hsa-miR-520e-3p
- hsa-miR-520f-3p
- hsa-miR-526b-3p
- hsa-miR-93-3p

microRNA set: ANKRD32
